Organism: Mus musculus
Source: singleCellBase
Tissue: Small intestine

Markers, PMID 31092921 (1):
Lgr5

Cell type: Intestinal stem cells, Small intestine
Papers: Tracing the origin of adult intestinal stem cells
